Disease: hereditary spastic paraplegia 90A
Species: Rattus norvegicus
Database: Alliance of Genome Resources disease annotations
Description: A hereditary spastic paraplegia characterized by motor impairment and progressive lower limb spasticity that has material basis in heterozygous mutation in the SPTSSA gene on chromosome 14q13.1.
Identifier: DOID:0070459
Synonyms: autosomal dominant spastic paraplegia 90A; SPG90A
Parent terms: is a autosomal dominant disease; is a hereditary spastic paraplegia
Evidence codes: IEA electronic annotation

Associated genes (1):
- Sptssa (serine palmitoyltransferase, small subunit A): implicated via orthology, IEA based on SPTSSA (Hsa)
